PMC4495416-srep12003-s1.pdf-56-MAPK10 MAPK10
Homo sapiens, Enrichr library Rummagene kinases

Study: PMC4495416
Set type: gene sets mined from supplementary tables of open-access papers
Resource: https://rummagene.com/

Genes (27):
ZNF367, CMTM8, SCLY, CC2D2A, SOCS2, SP140L, KCNN3, RAD54L, H3C15, PSRC1, H3C14, HIBCH, LANCL1, CLSPN, RIOX1, SP140, COA7, SPR, NUP107, SLC4A4, NDST3, DDX39A, CCDC28B, H3C13, RAD9A,
LYN, SLC25A28
